cytoskeleton organization
Rattus norvegicus, Gene Ontology annotations

A process that is carried out at the cellular level which results in the assembly, arrangement of constituent parts, or disassembly of cytoskeletal structures.

Identifier: GO:0007010
Synonyms: cytoskeleton organisation
Parent terms: is a organelle organization
Child terms with annotated genes: microtubule cytoskeleton organization (590); actin cytoskeleton organization (535); cortical cytoskeleton organization (54); establishment or maintenance of cytoskeleton polarity (10); septin cytoskeleton organization (7); intermediate filament cytoskeleton organization (83); presynaptic cytoskeleton organization (8); postsynaptic cytoskeleton organization (36)
Aspect: biological process
Further genes annotated only to more specific terms: 1108
Evidence codes: IBA biological aspect of ancestor; IDA direct assay; IEA electronic annotation; IMP mutant phenotype; ISO sequence orthology; ISS sequence or structural similarity; NAS non-traceable author statement; TAS traceable author statement

Genes annotated directly (22):
- Actb (actin, beta): involved in, IMP PMID:10683146
- Add1 (adducin 1): involved in, TAS PMID:15163540; IEA
- Arhgap10 (Rho GTPase activating protein 10): acts upstream of or within, ISO | involved in, IBA
- Bsn (bassoon (presynaptic cytomatrix protein)): involved in, NAS PMID:9679147
- Cap2 (cyclase associated actin cytoskeleton regulatory protein 2): involved in, TAS PMID:8522189; IEA
- Cdc42bpa (CDC42 binding protein kinase alpha): involved in, IDA PMID:9418861; IEA
- Cspg5 (chondroitin sulfate proteoglycan 5): involved in, IMP PMID:16901907
- Fgd1 (FYVE, RhoGEF and PH domain containing 1): acts upstream of or within, ISO | involved in, IBA; IEA
- Ftcd (formimidoyltransferase cyclodeaminase): involved in, IMP PMID:12160147
- Hmmr (hyaluronan-mediated motility receptor): involved in, NAS PMID:11596057
- Mark1 (microtubule affinity regulating kinase 1): involved in, IDA PMID:9108484
- Mast1 (microtubule associated serine/threonine kinase 1): involved in, ISS; IBA; ISO
- Mdk (midkine): involved in, ISS; IEA; ISO
- Mical2 (microtubule associated monooxygenase, calponin and LIM domain containing 2): involved in, ISS; IEA; ISO
- Pacsin1 (protein kinase C and casein kinase substrate in neurons 1): involved in, IDA PMID:9950691; IBA
- Pclo (piccolo (presynaptic cytomatrix protein)): acts upstream of or within, ISO | involved in, ISS
- Pmfbp1 (polyamine modulated factor 1 binding protein 1): involved in, NAS PMID:11774381
- Ptpn21 (protein tyrosine phosphatase, non-receptor type 21): involved in, NAS PMID:7805871
- Rock1 (Rho-associated coiled-coil containing protein kinase 1): involved in, IMP PMID:8816443
- Sh3bgrl3 (SH3 domain binding glutamate-rich protein like 3): involved in, IBA; ISO
- Sipa1l3 (signal-induced proliferation-associated 1 like 3): involved in, ISS; IEA; ISO
- Thy1 (Thy-1 cell surface antigen): involved in, IDA PMID:15093746

Genes annotated directly: involved in, ISO (15):
Ccl12 Ccl2 Ccl24 Dst Eppk1 Gpr35 Krt13 Krt4 Prickle1 Septin2 Septin7 Septin9 Syne3 Tedc2 Tubd1

Genes annotated directly: involved in, IEA (37):
Actl9, Avil, Actr10, Bloc1s6, Add3, Gan, Krt76, Ablim2, Tubal3, Acta2, Cap1, Pak5, Loricrin, Fmnl3, Krt81, Fmnl1, Actl9b, Cylc1, Dmtn, Vil1, Ablim3, Actrt3, Actrt1, Plec, Krt83,
Actg2, Actl11, Fmnl2, Lmnb2, Svil, Ank2, Tubb4a, Lmnb1, Ablim1, Cylc2, AABR07007032.1, Efcc1

Genes annotated directly: involved in, ISS; ISO (7):
Ccl3 Cntnap1 Diaph1 Diaph3 Dpysl2 Krt25 Snupn

Genes annotated directly: involved in, IBA (11):
Fgd2, Fgd4, Naa25, Pacsin2, Ranbp10, Ranbp9, Sh3d19, Sorbs2, Strip1, Strip2, Syne2

Genes annotated directly: acts upstream of or within, ISO (18):
- Asb7 (ankyrin repeat and SOCS box-containing 7)
- Bfsp2 (beaded filament structural protein 2)
- Dock2 (dedicator of cytokinesis 2)
- Elmod3 (ELMO domain containing 3)
- Large1 (LARGE xylosyl- and glucuronyltransferase 1)
- Maea (macrophage erythroblast attacher, E3 ubiquitin ligase)
- Map3k20 (mitogen-activated protein kinase kinase kinase 20)
- Nectin2 (nectin cell adhesion molecule 2)
- Padi6 (peptidyl arginine deiminase 6)
- Palm (paralemmin)
- Ptk2b (protein tyrosine kinase 2 beta)
- Pxn (paxillin)
- Rac1 (Rac family small GTPase 1)
- Rhoa (ras homolog family member A)
- Sirpa (signal-regulatory protein alpha)
- Sox9 (SRY-box transcription factor 9)
- Ss18 (SS18 subunit of BAF chromatin remodeling complex)
- Tspan32 (tetraspanin 32)

Genes annotated directly: involved in, IEA; ISO (8):
Ccl11 Ccl7 Mical3 Septin6 Tedc1 Tnik Tube1 Ugt8

Shown not to apply (1):
- Tagln (transgelin): acts upstream of or within, ISO
